Organism: Homo sapiens
Source: Probes & Drugs

Targets (4):
- CCKAR (cholecystokinin A receptor): cellular pActivity 5.54
- CCKBR (cholecystokinin B receptor): cellular pActivity 5.96
- OPRD1 (opioid receptor delta 1): biochemical pActivity 6.16; cellular pActivity 6.32
- OPRM1 (opioid receptor mu 1): cellular pActivity 5.92

Compound: Tyr-D-Nle-Gly-D-Trp-NMeNle-Asp-Phe-NH2
